Organism: Homo sapiens
Source: DGIdb

Targets (6):
- BCR (BCR activator of RhoGEF and GTPase): inhibitor; ChEMBL
- FGFR2 (fibroblast growth factor receptor 2): JAX-CKB
- KIT (KIT proto-oncogene, receptor tyrosine kinase): JAX-CKB
- FLT3 (fms related receptor tyrosine kinase 3): JAX-CKB
- FGFR1 (fibroblast growth factor receptor 1): JAX-CKB
- ABL1 (ABL proto-oncogene 1, non-receptor tyrosine kinase): inhibitor; ChEMBL, GuideToPharmacology

Compound: OLVEREMBATINIB
